ZKSCAN2 (zinc finger with KRAB and SCAN domains 2)
Homo sapiens, ChEA3 tissue library, adipose

Content: genes co-expressed with the factor in samples of this tissue

Co-expressed genes (300):
GSG1L, ZNF254, RPP38, GTF2H2C, PLPP2, ANKRD45, BRDT, RP11-603B24.1, TPT1P9, RPL29P33, C12orf56, ZNF594, SAMD14, PRICKLE3, NEMP2, CABLES2, TPK1, CD200R1, MBOAT1, TMEM68, MARCKSL1P2, L3MBTL2, AMZ2P1, SERTAD3, LRRN1,
CTD-2026D20.3, HPGDS, RBM14, RNGTT, BCL10, IQCE, RPUSD4, MAP3K4, MIER2, TUBGCP4, ARMCX4, APAF1, DENND5B, WDR7, STAMBPL1, COG5, COQ5, ARHGAP32, MPPE1, PRKAG2, GGPS1, GFOD1, TBCK, DMGDH, D2HGDH,
SKIC2, MORC3, SPPL3, SOX11, LSM10, TCP11L2, KATNAL1, GAN, FNBP1, B9D2, KCNA2, SETBP1, HOXB4, GTF2A1, NOL3, HSF1, VRK2, PDGFRL, AC006509.7, TBC1D10B, N4BP1, TPTEP1, LDLRAD4, SHANK1, NDEL1,
TSC1, WAPL, RSPRY1, MAP2K3, TRANK1, ANKFY1, ZNF37A, MVB12A, PACSIN2, MEA1, ISYNA1, EGLN1, ATP5MC3, CHST3, BACE1, MOB3A, SNX13, ZFX, DPYD, CCDC93, KPNA3, KLF15, KIAA0232, PLEKHG2, STXBP5,
ANKRD36, RASGRP3, NSFL1C, VPS35, BAG1, CLK4, CAMKK2, TMEM120B, FXYD1, TBC1D14, HERC4, KDELR3, ARPC1A, CPSF2, PITPNA, SNHG32, ANKHD1, SLC2A1, MAPK1, RO60, ZFAND3, CLN5, RBBP4, SLC2A4, RABGGTB,
ANKRD36C, CSKMT, RP11-701H24.9, RP11-212D3.2, RBMY2TP, H2BC18, AC009491.2, DENND3, RBMY2BP, REREP1Y, VENTXP3, UBAP2, PBRM1, RP11-529P9.1, RP11-98F19.1, OR5B10P, RBMY2AP, RPSAP65, RBMY2CP, RBMY2DP, RP11-502F1.2, RP1-73A14.1, RP11-457D20.1, AC093787.1, SAPCD2P1,
RP11-489M13.3, CTC-369M3.1, RP11-77B22.1, RP11-1267H10.4, RP11-382F24.1, RP11-746M1.2, BNIP3P35, LIN28AP1, AC007115.3, NPLOC4, HSFY5P, RBMY2EP, RPSAP35, OR13Z2P, TRAJ50, RP11-65E10.1, RP5-1125M8.3, UGT2B29P, COPS6, CTC-360J11.6, RACK1, SH3BP2, MRPL35P4, SQSTM1P1, OR5H5P,
RP11-392E22.3, RP11-281H11.2, RP11-643N23.1, KRT8P38, PPP1R1AP2, RP5-1004I9.2, VN1R36P, CIR1P3, DNM1P48, WBP1LP11, RP11-365P13.6, AC137527.2, RPS28P8, MEMO1P5, RP11-130N24.2, AC137675.1, RP11-1J4.1, ARL2BPP8, FTH1P9, RP11-552J9.14, RP11-139F9.1, RP11-726G23.3, AC087499.8, PRELID3BP2, ROBO2P1,
YRDCP3, CDY1B, DEFB133, USP9YP34, RP11-45H22.2, CTC-461H2.3, RP11-196D18.2, MTCO1P44, RP11-686N4.1, RP11-15D14.2, ABC12-47043100G14.2, RP11-539E17.3, AC053503.2, RP11-161P17.2, RP4-608O15.4, RPL37P21, USP9YP12, USP9YP27, RP11-24P24.1, IGHVIII-67-3, RP11-768G3.1, RP11-484M3.5, RP11-758M4.3, FAM197Y1P, OR1M4P,
RP11-82O2.2, CRYGGP, IGHD2-8, RP11-76H14.5, KB-288A10.19, RP1-154J13.2, RP11-1O2.2, AC009947.2, RP11-289I10.3, RP11-309H21.4, RP13-146A14.1, CTD-2579N5.4, RP11-75A5.1, TRAPPC2P9, PYY3, RP11-1396O13.15, SNX3P1Y, GU182339.6, GNG5P5, RP5-1100H13.3, OOSP1P1, RP11-298E10.1, CXCL1P1, AC007136.1, RP11-5P18.11,
RP11-666A1.7, AC010141.1, AARS1P1, ABC8-43014700C16.1, AC005042.1, AC006335.10, AC006499.9, AC007322.3, AC007322.5, AC007742.3, AC008622.1, AC009121.1, LINC03052, AC010086.5, AC010141.8, AC010154.2, AC010518.3, AC011380.1, AC012363.1, AC016734.1, AC017019.1, AC018902.1, AC022210.1, AC026449.1, AC055866.1,
AC063956.1, AC063956.2, AC069157.1, AC069499.1, AC073130.2, AC087651.1, AC091304.1, AC097463.2, AC098784.1, AC104581.1, AC105009.1, AC126407.1, AC127391.3, AF196972.10, AL049872.1, AL133475.1, AL135842.1, AL138751.1, AL158839.1, AL162426.1, AL356135.1, AP000350.7, AP001506.1, AP001888.1, BTG4P1
